microRNA set: JUN phosphorylation
Species: Homo sapiens
Database: miEAA, miRPathDB GO Biological process mature

microRNAs (10):
hsa-miR-125a-5p, hsa-miR-196b-3p, hsa-miR-892b, hsa-let-7c-3p, hsa-miR-203a-3p, hsa-miR-221-3p, hsa-miR-493-3p, hsa-miR-199a-5p, hsa-miR-187-3p, hsa-miR-21-5p
